Organism: Homo sapiens
Source: Harmonizome dataset WikiPathways Pathways 2014
Set type: pathway

Genes (70):
- AEBP2 (AE binding protein 2)
- ASH1L (ASH1 like histone lysine methyltransferase)
- DOT1L (DOT1 like histone lysine methyltransferase)
- EED (embryonic ectoderm development)
- EHMT1 (euchromatic histone lysine methyltransferase 1)
- EHMT2 (euchromatic histone lysine methyltransferase 2)
- EZH1 (enhancer of zeste 1 polycomb repressive complex 2 subunit)
- EZH2 (enhancer of zeste 2 polycomb repressive complex 2 subunit)
- H3-3A (H3.3 histone A)
- H3-3B (H3.3 histone B)
- H3C1 (H3 clustered histone 1)
- H3C10 (H3 clustered histone 10)
- H3C11 (H3 clustered histone 11)
- H3C12 (H3 clustered histone 12)
- H3C13 (H3 clustered histone 13)
- H3C14 (H3 clustered histone 14)
- H3C15 (H3 clustered histone 15)
- H3C2 (H3 clustered histone 2)
- H3C3 (H3 clustered histone 3)
- H3C4 (H3 clustered histone 4)
- H3C6 (H3 clustered histone 6)
- H3C7 (H3 clustered histone 7)
- H3C8 (H3 clustered histone 8)
- H4C1 (H4 clustered histone 1)
- H4C11 (H4 clustered histone 11)
- H4C12 (H4 clustered histone 12)
- H4C13 (H4 clustered histone 13)
- H4C14 (H4 clustered histone 14)
- H4C15 (H4 clustered histone 15)
- H4C16 (H4 histone 16)
- H4C2 (H4 clustered histone 2)
- H4C3 (H4 clustered histone 3)
- H4C4 (H4 clustered histone 4)
- H4C5 (H4 clustered histone 5)
- H4C6 (H4 clustered histone 6)
- H4C7 (H4 clustered histone 7)
- H4C8 (H4 clustered histone 8)
- H4C9 (H4 clustered histone 9)
- KMT2A (lysine methyltransferase 2A)
- KMT2B (lysine methyltransferase 2B)
- KMT2C (lysine methyltransferase 2C)
- KMT2D (lysine methyltransferase 2D)
- KMT2E (lysine methyltransferase 2E (inactive))
- KMT5A (lysine methyltransferase 5A)
- KMT5B (lysine methyltransferase 5B)
- KMT5C (lysine methyltransferase 5C)
- MIR4738 (microRNA 4738)
- NSD1 (nuclear receptor binding SET domain protein 1)
- PRDM2 (PR/SET domain 2)
- SET (SET nuclear proto-oncogene)
- SETBP1 (SET binding protein 1)
- SETD1A (SET domain containing 1A, histone lysine methyltransferase)
- SETD1B (SET domain containing 1B, histone lysine methyltransferase)
- SETD2 (SET domain containing 2, histone lysine methyltransferase)
- SETD3 (SET domain containing 3, actin N3(tau)-histidine methyltransferase)
- SETD4 (SET domain containing 4)
- SETD5 (SET domain containing 5)
- SETD6 (SET domain containing 6, protein lysine methyltransferase)
- SETD7 (SET domain containing 7, histone lysine methyltransferase)
- SETD9 (SET domain containing 9)
- SETDB1 (SET domain bifurcated histone lysine methyltransferase 1)
- SETDB2 (SET domain bifurcated histone lysine methyltransferase 2)
- SETMAR (SET and mariner transposase domain methyltransferase)
- SMYD1 (SET and MYND domain containing 1)
- SMYD2 (SET and MYND domain containing 2)
- SMYD3 (SET and MYND domain containing 3)
- SMYD4 (SET and MYND domain containing 4)
- SMYD5 (SMYD family member 5)
- SUV39H1 (SUV39H1 histone lysine methyltransferase)
- SUV39H2 (SUV39H2 histone lysine methyltransferase)

Gene set: Histone Modifications(Homo sapiens)
Link: http://www.wikipathways.org/instance/WP2369_r83012
